Organism: Schizosaccharomyces pombe
Source: PomBase single-locus phenotype annotations

Genes whose perturbation gives this phenotype (2):
- SPOM_SPBC713.07C (polyphosphatase): SPBC713.07cdelta (deletion, Substance quantification) PMID:21169418
- aps1 (diadenosine 5',5'''-p1,p6-hexaphosphate hydrolase Aps1): aps1delta (deletion, Enzyme assay data) PMID:25547512; aps1delta (deletion, Substance quantification) PMID:21169418

Phenotype: increased phosphatase activity during cellular response to phosphate starvation
A molecular function phenotype in which the observed rate of a phosphatase activity is increased during a cellular response to phosphate starvation.
Identifier: FYPO:0004414
Synonyms: increased phosphatase activity during phosphate starvation
Parent terms: is a increased phosphatase activity
